# lipid droplet (GO:0005811)

Organism: Caenorhabditis elegans
Source: WormEnrichr library GO Cellular Component 2018
Set type: genes annotated to a Gene Ontology cellular component

Genes (17):
dhs-3, atgl-1, his-54, ldp-1, dgat-2, his-41, dhs-4, his-66, B0524.2, dhs-29, D1054.1, dhs-19, his-44, tmem-135, lid-1, acs-4, F22F7.2
